Curated Gene Ontology annotations of one organism
Evidence codes: ISS sequence or structural similarity

mitochondrial inner membrane (cellular component, GO:0005743)
- MT-CYB (Cytochrome b): located in, ISS

Organism: Cratogeomys tylorhinus
